Renal cortical atrophy
Homo sapiens, Human Phenotype Ontology gene annotations

Atrophy of the cortex of the kidney.

Identifier: HP:0002048
Parent terms: is a Abnormal renal cortex morphology; is a Renal atrophy

Genes with this phenotype in their diseases (1):
- MUC1 (mucin 1, cell surface associated): tubulointerstitial kidney disease, autosomal dominant, 2 (OMIM:174000)
